Organism: Homo sapiens
Source: Enrichr library PFOCR Pathways 2023
Set type: genes read from a pathway figure of a published paper
Resource: https://pfocr.wikipathways.org/

Genes (9):
- JAK2 (Janus kinase 2)
- SND1 (staphylococcal nuclease and tudor domain containing 1)
- RET (ret proto-oncogene)
- MEX3C (mex-3 RNA binding family member C)
- SPPL3 (signal peptide peptidase like 3)
- JAK1 (Janus kinase 1)
- ALK (ALK receptor tyrosine kinase)
- PTPN2 (protein tyrosine phosphatase non-receptor type 2)
- STAT2 (signal transducer and activator of transcription 2)

Set: PMC7986854 F7
Study: PMC7986854
